Organism: Mus musculus
Source: Gene Ontology annotations (part 1 of 7)
Aspect: cellular component
Further genes annotated only to more specific terms: 5237
Evidence codes: EXP inferred from experiment; HDA high-throughput direct assay; IBA biological aspect of ancestor; IC inferred by curator; IDA direct assay; IEA electronic annotation; IGI genetic interaction; IMP mutant phenotype; IPI physical interaction; ISA sequence alignment; ISO sequence orthology; ISS sequence or structural similarity; NAS non-traceable author statement; TAS traceable author statement

Genes annotated directly (2350):
- Trmt11: is active in, ISS; IBA; ISO | located in, ISS; IEA; ISO
- Slc48a1: located in, IDA (part of hepatocyte; part of spleen) PMID:23395172; IDA (part of macrophage; part of liver) PMID:23395172; IDA (part of macrophage; part of spleen) PMID:23395172
- Scel: is active in, IBA | located in, IDA PMID:11112355; ISS; IEA; ISO
- Nlrp4f: is active in, IBA; ISO | located in, IDA PMID:31575650; IEA
- Rgs4: located in, TAS PMID:11342430; ISO
- Gad2: is active in, IBA | located in, IDA PMID:23500099
- Wasl: located in, IC PMID:11559594; EXP PMID:12871950; EXP PMID:14676198; IEA
- Taldo1: located in, IDA PMID:27703206; IEA
- Arhgdia: located in, EXP PMID:23434736; IEA; ISO
- Ranbp1 (RAN binding protein 1): located in, IDA PMID:12840069; IEA; ISO
- Pan2: is active in, IDA PMID:16284618 | located in, ISO; IEA
- Pitpnc1: is active in, IBA | located in, IDA PMID:12562526; ISO; ISS; IEA
- Gad1: is active in, IBA | located in, IDA PMID:15347806; IDA PMID:20096683
- Myo5a: is active in, IBA | located in, IDA PMID:8962090; IDA PMID:9133672; ISO
- Dnaaf6rt: is active in, IBA | located in, IDA (part of spermatocyte) PMID:24421334; IDA (part of spermatid) PMID:24421334; ISS; IEA; 1 more
- Nup85: located in, ISS; IEA; ISO; ISA PMID:15995708
- Adad2: is active in, IBA | located in, IDA PMID:32665638; IEA
- Gpld1: located in, IDA PMID:15946906; ISS; ISO
- Prmt5: located in, IDA PMID:16699504; IDA (part of cerebral cortex) PMID:23048031; ISS; IEA; 1 more
- Fabp1: located in, IDA (part of enterocyte; part of jejunum) PMID:16940177; IDA (part of jejunum) PMID:17272516; IEA
- Yy1: located in, EXP PMID:21454521; IEA
- Dtnb: located in, IDA PMID:11316798; IDA PMID:20530487; IEA; ISO
- Nod2: located in, TAS PMID:15967716; ISS; IEA; ISO
- Capn2: is active in, IBA | located in, IDA PMID:18415939; IEA; ISO
- Mlf1: is active in, IBA | located in, EXP PMID:10523300; IDA PMID:12176995; IDA PMID:25446099; IEA
- Acox1: located in, IDA PMID:11156684
- Mtor: is active in, IBA; ISO | located in, EXP PMID:11930000; EXP PMID:16915281; ISS; IEA; 1 more
- Rps15a: located in, NAS PMID:25901680; EXP PMID:36517592; IEA; ISO
- Rnf6: located in, IDA (part of neuron; part of spinal cord floor plate) PMID:16204183; IEA; ISO
- Ube3a: located in, EXP PMID:9182527; IEA
- Myh10: is active in, IBA | located in, IDA PMID:12724421; IDA (part of cardiac muscle cell) PMID:12893741; IDA (part of blood cell) PMID:15177565; IDA (part of myoblast) PMID:16895968; 4 more
- Cfap65: is active in, IBA | located in, IDA PMID:31571197; IDA PMID:34231842; IEA; ISO
- Des: located in, IDA PMID:21177767; EXP PMID:25394388; IDA PMID:25733715; IDA PMID:26787680; 2 more
- Rnf112: located in, IDA PMID:24359566; IDA PMID:27918959; IDA PMID:9806830; IEA
- Pax6: located in, EXP PMID:21084637; IEA; ISO
- Trappc8: located in, NAS PMID:27066478
- Dlg3: located in, IDA PMID:12351654; IDA PMID:21920314
- Trim67 (tripartite motif-containing 67): is active in, IBA | located in, IDA PMID:22337885; IEA
- Glul: is active in, IBA | located in, IDA (part of hepatocyte) PMID:12923239
- Lrrk2: is active in, ISO | located in, IDA (part of neuron) PMID:27273569; IEA; ISO
- Mcl1: located in, IDA (part of fibroblast) PMID:20467439; IEA
- Mob1a: is active in, IBA; IEA; ISO
- Pou5f1: located in, IDA (part of oocyte) PMID:19480014; IDA PMID:23824537; IMP PMID:29153991; IDA (part of oocyte) PMID:7958450; 3 more
- Trp53: located in, IDA PMID:11799106; IDA PMID:11900485; IDA (part of germ cell) PMID:12524542; ISO; 2 more
- Plxdc1: located in, IDA PMID:16574105
- Ttc4: located in, IDA PMID:19390865; ISS; IEA; ISO
- Ndrg1: is active in, IBA | located in, IDA PMID:15082788; IEA; ISO
- Hsf1: located in, IDA PMID:11032181; IDA (part of animal zygote) PMID:14766729; EXP PMID:26159920; IEA; 1 more
- Mmgt1: located in, IDA PMID:18057121; IEA
- Snx9: located in, IDA PMID:12917015; IEA; ISO
- Ago1: is active in, IBA | located in, ISS; IEA; ISO; ISO PMID:20014101
- Pten: located in, IDA (part of prostate epithelium) PMID:14522255; IDA (part of prostate stroma) PMID:14522255; IDA (part of fibroblast) PMID:18562292; ISS; 2 more
- Cyth2: is active in, IDA PMID:30151872 | located in, EXP PMID:25326380; ISO; ISS; IEA
- Ssh2: is active in, IBA | located in, EXP PMID:36942942; IEA
- Bsx: located in, EXP PMID:17353277; IDA PMID:17353277; IEA
- Dhx30: is active in, IBA | located in, IDA PMID:25219788; ISS; IEA; ISO
- Ddx39a: colocalizes with, IEA; ISO | located in, ISS; IEA; ISO
- Tenm4: located in, IDA PMID:22915103; IEA
- Nucks1: is active in, IBA | located in, IDA PMID:3000779; IEA; ISO
- Rel: located in, IDA (part of T cell) PMID:21874024; IEA; ISO
- Cflar: is active in, IBA; ISO | located in, IDA (part of primordial germ cell; part of germ cell of testis) PMID:16263940; IEA; ISO
- Zfp36l3: located in, IDA PMID:15814898; IDA PMID:18367448; EXP PMID:26493225; IEA
- Add3: located in, IDA (part of follicular epithelial cell) PMID:1864459; EXP PMID:33992672; IEA
- Pelo: located in, TAS PMID:24835669; ISS; IEA
- Tnni3: located in, IEA; ISO PMID:15601779
- Pip5k1c: located in, EXP PMID:19153220; EXP PMID:20622009; IEA
- Ppp2cb: located in, IDA PMID:10781942; ISS; IEA
- Tial1: located in, IDA PMID:16278295; IDA PMID:19861488; IEA
- Usp9x: is active in, ISO | located in, IDA PMID:15509704; ISS; ISO
- Stk33: is active in, IBA | located in, EXP PMID:29155043; IEA
- Hax1: located in, IDA PMID:10760273; IEA; ISO
- Bcas3: located in, IDA (part of stem cell) PMID:16099728; IDA PMID:22300583; IEA; ISO
- Cib1: is active in, IBA | located in, IMP PMID:10366599; IDA PMID:20639889; ISS; IEA; 1 more
- Krt27: located in, EXP PMID:14996088; IEA
- Fam20b: located in, IDA (part of ameloblast; part of odontoblast) PMID:21549343
- Prkaca: is active in, ISO | located in, IDA (part of fibroblast; part of embryo) PMID:12004056; IDA PMID:9218452; IEA; ISO
- Sox15: located in, IDA (part of Sertoli cell) PMID:12915303
- Llgl1 (LLGL1 scribble cell polarity complex component): is active in, IBA | located in, IDA (part of CNS neuron (sensu Vertebrata); part of corpus striatum) PMID:15037549; IEA; ISO
- Ntan1 (N-terminal Asn amidase): located in, IDA PMID:10805755; ISS; IEA
- Mef2d: located in, IDA PMID:17158926
- Tunar: located in, IDA PMID:24530304
- Cst13: located in, EXP PMID:15645076; IEA
- Pkn2: located in, IDA PMID:12783890; IEA; ISO
- Nxf7 (nuclear RNA export factor 7): located in, IDA PMID:15820316; IDA PMID:16027110; IEA
- S100a4: located in, EXP PMID:8051043; IEA
- Mtmr1: is active in, IBA | located in, IDA PMID:12217958; IEA; ISO
- Slc2a3 (solute carrier family 2 (facilitated glucose transporter), member 3): located in, IDA PMID:18668520; ISO
- Ankrd2: located in, IDA (part of myotube) PMID:18302940; IDA (part of myotube) PMID:24434510
- Rpl15: located in, IDA PMID:36517592; NAS PMID:36517592; IEA; ISO
- Rpe65: located in, IDA PMID:26404741; ISS; IEA
- Pnpla2: located in, IDA PMID:15337759; IEA
- Man2c1: located in, EXP PMID:16904268; IEA; ISO
- Ubqln2: located in, EXP PMID:10549293; ISS; IEA; ISO
- Uba5: is active in, IBA | located in, ISS; IEA; ISO; ISS PMID:26872069
- Ybx3: located in, IDA (part of spermatid; part of testis) PMID:10772793; IEA
- Fbxo32: is active in, IBA; ISO | located in, EXP PMID:39986490; IEA; ISO
- Pa2g4: located in, EXP PMID:7556453; ISS; IEA; ISO
- Nif3l1: is active in, IBA | located in, IDA PMID:11124544; IDA PMID:12522100; IEA; ISO
- Pdcd4: located in, EXP PMID:12894233; ISS; IEA; ISO
- Snrpd3: located in, IDA PMID:15369763
- Hdac6: is active in, IBA | located in, IDA PMID:10873806; IDA PMID:11689694; EXP PMID:12606581; EXP PMID:19893491; 3 more
- Stat3: is active in, IDA (part of macrophage) PMID:16025117; IBA; ISO | located in, IDA PMID:12634107; IDA PMID:12746441; IDA PMID:15096606; IDA PMID:15156153; 6 more | part of, IDA PMID:22761423
- Gtf2h5: located in, EXP PMID:28888655; IEA
- Ppy: located in, IDA PMID:17928203
- Sack1a: located in, IDA PMID:35931121; IEA
- Hdac1: located in, TAS PMID:12711221; IEA
- Xiap (X-linked inhibitor of apoptosis): is active in, IBA; ISO | located in, IDA PMID:15737931; ISS; IEA; ISO
- Myrip: located in, EXP PMID:12221080; IEA
- Prkar1a (protein kinase, cAMP dependent regulatory, type I, alpha): located in, TAS PMID:1448119; IDA PMID:30026308; IEA; ISO
- Pstpip1: is active in, IBA | located in, EXP PMID:11711533; EXP PMID:12530983; IEA; ISO
- Pmm2: located in, IDA (part of Purkinje cell) PMID:16115222; IEA
- Eif2ak1: is active in, IBA | located in, IDA PMID:11050009; IDA (part of macrophage) PMID:17932563; IEA
- Fam193b: is active in, IBA | located in, IDA (part of fibroblast) PMID:21177767; IEA; ISO
- Mpv17l: is active in, IBA | located in, EXP PMID:15541722; IEA
- Pdgfrb: located in, IDA PMID:22027834; IDA PMID:24029230; ISS; ISO
- Sprr2a1 (small proline-rich protein 2A1): located in, IDA PMID:19301398
- Rpl27a: located in, IDA PMID:36517592; NAS PMID:36517592; IEA; ISO
- Rsph1 (radial spoke head 1 homolog (Chlamydomonas)): located in, IDA (part of spermatid) PMID:9578619; IDA (part of secondary spermatocyte) PMID:9578619; IEA
- Mtm1: is active in, IBA | located in, IDA PMID:12118066; IEA; ISO
- Cdkn1b: is active in, IBA | located in, IDA (part of fibroblast) PMID:15652749; IDA PMID:21300049; IDA (part of skeletal muscle satellite cell) PMID:27434733; IEA; 1 more
- Nans (N-acetylneuraminic acid synthase (sialic acid synthase)): located in, EXP PMID:10873658; IEA
- Fbxo40: is active in, IBA | located in, IDA PMID:17928169; IEA
- Ccdc141 (coiled-coil domain containing 141): located in, IDA PMID:20956536; IEA
- Selenow: located in, TAS PMID:12062442; IEA
- Rbm19: located in, IDA PMID:16027046; IEA
- Slc2a2: located in, IDA PMID:18668520; ISO
- Elavl1: located in, IDA PMID:17288565; IDA (part of myotube) PMID:17475777; EXP PMID:9763509; ISS; 2 more
- Syt11: located in, IDA (part of bone marrow macrophage) PMID:23303671
- Pawr: is active in, IBA | located in, IDA PMID:14627703; IEA; ISO
- Ppp1r11: is active in, IBA | located in, IDA PMID:19300506
- Rps17 (ribosomal protein S17): located in, NAS PMID:25901680; EXP PMID:36517592; IEA; ISO
- Eya1: located in, EXP PMID:10490620; IDA (part of olfactory placode) PMID:16024294; IDA (part of nasal pit epithelium) PMID:16024294; IEA; 1 more
- Gzmb (granzyme B): is active in, IDA (part of hepatocyte) PMID:35705808; IDA PMID:35705808; ISO | located in, IDA PMID:16618603
- Tpm3: located in, IDA (part of osteoclast) PMID:16765662
- Stk36: is active in, IBA | located in, IDA PMID:19305393; ISS; IEA; ISO
- Diaph1 (diaphanous related formin 1): located in, IDA PMID:23558171; IEA
- Ncf2 (neutrophil cytosolic factor 2): located in, IDA PMID:15850784; IEA
- Nherf2: located in, IDA PMID:10410901
- Ar (androgen receptor): located in, IDA PMID:12145204; IDA PMID:17142810; IDA PMID:18761815; ISS; 2 more
- Ooep: located in, EXP PMID:18804437; EXP PMID:37922900; IEA; ISO
- Smad5: located in, IDA PMID:19103752; IDA (part of liver) PMID:19252488; ISS; IEA; 1 more
- Frmd4b (FERM domain containing 4B): located in, IDA PMID:11445584
- Wdr83: located in, IDA (part of podocyte) PMID:24030251; ISS; IEA; ISO
- Pacsin1: is active in, IBA | located in, IDA PMID:11082044; IDA PMID:20404169; IEA; ISO
- Il33: located in, ISS; IEA; ISO | part of, IEA
- Cited2: located in, ISO; ISS PMID:9887100
- Slc30a1: located in, IDA PMID:17101726; ISS; IEA; ISO
- Trpc1 (transient receptor potential cation channel, subfamily C, member 1): located in, IDA (part of mesangial cell) PMID:15044151
- Ran: is active in, IBA | located in, IDA (part of megakaryocyte) PMID:18347012; IEA; ISO
- Fscn3 (fascin actin-bundling protein 3): is active in, IBA | located in, IDA (part of spermatid) PMID:11925108
- Tnnt2: located in, IDA (part of cardiac muscle cell) PMID:15830381
- Deaf1: located in, IDA PMID:19668219; IEA; ISO
- Rpl14: located in, IDA PMID:36517592; NAS PMID:36517592; IEA; ISO
- Mki67: located in, IDA PMID:11731231
- Dmp1: located in, IDA PMID:32256524; IEA
- Ppp1ca: is active in, IBA; ISO | located in, IDA (part of epithelial cell; part of lung) PMID:15042703; IDA (part of mesenchymal stem cell; part of lung) PMID:15042703; IDA (part of hepatocyte) PMID:21471512; IDA PMID:9882488; 3 more
- Wnk4: is active in, IBA | located in, IDA (part of metanephros) PMID:14769928
- Irak3: is active in, IBA | located in, IDA PMID:17379480; IDA PMID:29686383; IEA; ISO
- Crygd: located in, IDA PMID:17652744
- Prkch: located in, EXP PMID:11106751; EXP PMID:21346190; IEA; ISO
- Gabbr1: located in, IDA PMID:15013631
- Kcnj11: is active in, IDA PMID:18434629
- Qki: located in, TAS PMID:11892011; EXP PMID:29021242; EXP PMID:8987822; IEA; 1 more | part of, IDA PMID:10506177 | is active in, IDA PMID:29021242; IDA PMID:20956316
- Gpx4: located in, EXP PMID:12566075; IEA; ISO
- Pmfbp1: located in, IDA PMID:11468771
- Hdac3: is active in, ISO | located in, TAS PMID:12711221; IDA PMID:17158926; IDA PMID:26776516; IDA PMID:27798112; 3 more
- Nanos3: located in, IDA PMID:19861488; IDA PMID:21421998; IEA; ISO
- Txnip: is active in, IBA; ISO | located in, IDA PMID:10843682; IEA; ISO
- Ptp4a1: is active in, IBA | located in, EXP PMID:10747914; IEA; ISO
- Vcpkmt: located in, IDA PMID:26544960; IEA; ISO
- Rnf123 (ring finger protein 123): is active in, ISS; IBA; ISO | located in, ISS; IEA; ISO
- Tubb4a: is active in, IBA | located in, IDA (part of pulmonary alveolar epithelial cell) PMID:16574095
- Ggn: located in, IDA PMID:12574169
- Dlg4: located in, IDA PMID:11483650; ISS; IEA; ISO
- Pex5l: located in, IDA PMID:15564593; IEA
- Sncaip: located in, ISO; ISS
- Gli3: located in, IDA PMID:12435627; IDA (part of fibroblast) PMID:19684112; IDA PMID:20360384; IDA (part of mesenchymal stem cell) PMID:23955340; 2 more
- Elane (elastase, neutrophil expressed): located in, IDA PMID:17878334; IEA; ISO
- Pitpna: is active in, IBA | located in, EXP PMID:7654206
- Cybb: located in, IDA (part of blood vessel endothelial cell; part of cerebral cortex) PMID:15499027; IDA (part of blood vessel endothelial cell; part of arteriole endothelium) PMID:15499027; IDA PMID:15850784; IDA (part of bone marrow macrophage) PMID:23303671
- Prkca: is active in, ISO | located in, EXP PMID:10092232; IDA (part of 2-cell stage embryo) PMID:10882525; IDA (part of 4-8 cell stage embryo) PMID:10882525; IDA PMID:12826667; 7 more
- Cnot7: is active in, IEA; ISO | located in, IDA PMID:18625844; ISO
- Usp2: is active in, IBA | located in, IDA PMID:14686789; EXP PMID:26756164; IDA PMID:24005904; IDA PMID:26756164; 1 more
- Hspa1a: is active in, IBA | located in, IDA PMID:16906134; IDA PMID:25446099; ISS; IEA; 1 more
- Diaph3: located in, IDA PMID:19117945; IDA PMID:23558171; IEA; ISO
- Mapkap1: is active in, IBA; ISO | located in, ISO
- Fancd2os: is active in, IBA | located in, IDA PMID:35798552; IEA
- Tsc22d4: located in, IDA PMID:20878296; IEA
- Cdc42ep1: is active in, IBA | located in, IDA PMID:10490598; IEA
- Homer1: is active in, IBA | located in, IDA PMID:12176012; IEA
- Fgf3: is active in, IBA | located in, IDA PMID:7591288
- Khdc1a: is active in, IBA | located in, IDA PMID:20668163; IEA
- Ybx2 (Y box protein 2): located in, IDA PMID:11566752; IDA (part of oocyte) PMID:12648488; IEA
- Pbx1: located in, IDA PMID:12724421; IDA PMID:15087118; IEA; ISO
- Yap1: located in, IDA (part of keratinocyte) PMID:18369314; IDA (part of inner cell mass) PMID:19289085; IDA PMID:20516196; IDA (part of cerebral cortex) PMID:22232070; 11 more
- Cdc25a: is active in, IBA | located in, IDA PMID:11981756
- Stom: located in, IDA PMID:25262680
- Ear1: located in, IDA PMID:22677423
- Rpl18a: located in, IDA PMID:36517592; NAS PMID:36517592; IEA; ISO
- Tdrd7 (tudor domain containing 7): located in, IDA PMID:17141210; IEA
- Ryk: located in, IDA PMID:19000841; IEA
- Rtcb (RNA 2',3'-cyclic phosphate and 5'-OH ligase): is active in, ISO | located in, IDA (part of blastoderm cell) PMID:20510672; IEA; ISO
- Dlg2: located in, IDA PMID:29703139; IDA (part of adipocyte) PMID:29703139
- Keap1: is active in, IBA; ISO | located in, IPI with Nfe2l2 PMID:14517290; IDA PMID:15367669; EXP PMID:17903176; EXP PMID:27697860; 2 more
- Sbf2: is active in, IBA | located in, EXP PMID:16399794; EXP PMID:16750429; EXP PMID:23297362; IEA; 1 more
- Alox15: located in, IDA (part of spermatid) PMID:17426145
- Lenep: located in, ISS PMID:10655141
- Wwc1: is active in, IBA; ISO | located in, IDA PMID:18190796; IEA; ISO
- Psme3: located in, EXP PMID:12650640; IEA
- Rit2: located in, IDA PMID:12934100
- Zfp110: located in, IDA PMID:10545116; IDA PMID:11750124; IDA PMID:16252010; IEA
- Pqbp1: is active in, IBA | located in, IDA (part of CNS neuron (sensu Vertebrata); part of cerebral cortex) PMID:21933836
- Mea1: located in, IDA PMID:12444059
- Tuba8: is active in, IMP PMID:21041996; IBA
- Ahr: located in, IDA PMID:12215427; IDA PMID:28396409; IEA; ISO
- Nrbf2: located in, EXP PMID:18619852; IEA; ISO
- Gjb1: located in, IDA (part of luminal epithelial cell of mammary gland) PMID:20089884
- Mapk7: is active in, IBA | located in, IDA PMID:11139578; ISS; IEA; ISO
- Ankrd37: is active in, IBA | located in, IDA (part of spermatid; part of seminiferous tubule) PMID:21723927; IEA
- Nr1d2: located in, IDA PMID:29508494; EXP PMID:29533925; IEA
- Erbb2: located in, IDA (part of early embryonic cell (metazoa); part of trophectoderm) PMID:15306553; IEA
- Shroom4: located in, IDA (part of renal tubule) PMID:17009331
- Mirlet7a-1: located in, IDA PMID:18604195
- Khdc1b: is active in, IBA | located in, IDA PMID:14657025; IDA PMID:20668163; IEA
- Arf6 (ARF GTPase 6): is active in, IBA | located in, IDA PMID:8947846
- Hnf1a: located in, IDA PMID:16880268; IEA; ISO
- Hdac4: is active in, IBA | located in, IMP PMID:19109424; IDA (part of chondrocyte) PMID:22318228; IEA; ISO
- Rbm46: located in, IDA PMID:36001654; IDA PMID:36129965; IDA PMID:36726756; IEA
- Polr3g: located in, EXP PMID:21898682; IEA
- Myo1e: is active in, IBA | located in, IDA PMID:19005011; IEA; ISO
- Naip1: located in, IDA PMID:16735463
- Ppic: located in, EXP PMID:1652374; IEA
- Calb1: located in, IDA (part of CNS neuron (sensu Vertebrata); part of corpus striatum) PMID:10828532; IDA (part of Purkinje cell) PMID:10973246; IDA (part of neuron; part of neocortex layer) PMID:12115678; IDA PMID:12205031; 4 more
- Krt10: located in, IDA PMID:24751727; ISS; IEA; ISO
- Tpm1: located in, IDA (part of osteoclast) PMID:16765662
- Akt1: is active in, IBA; ISO | located in, IDA PMID:12124386; IDA PMID:18388859; EXP PMID:19028694; IDA (part of preadipocyte) PMID:19596798; 4 more
- Rpl18: located in, IDA PMID:36517592; NAS PMID:36517592; IEA
- Ubqln1: located in, EXP PMID:10549293; ISS; IEA; ISO
- Nudt12 (nudix hydrolase 12): located in, ISS; IEA; ISO PMID:12790796
- Bcl11a: located in, EXP PMID:18681895; IEA
- Pank1 (pantothenate kinase 1): located in, EXP PMID:16040613; EXP PMID:23152917; IDA PMID:16040613; IEA; 1 more
- Tbc1d15 (TBC1 domain family, member 15): located in, IDA PMID:16055087; IEA
- Ifi204: located in, EXP PMID:28529930; IEA
- Bag6 (BCL2-associated athanogene 6): located in, IEA; ISO; ISS PMID:10390159
- C1ql1: located in, IDA PMID:9878755
- Lsm1: located in, IEA; ISO; ISS PMID:18559850
- Fos (Fos proto-oncogene, AP-1 transcription factor subunit): part of, IDA PMID:26475860
- Ace2: located in, IDA PMID:23535237; IEA
- Ascl2: located in, IDA PMID:23372768; ISO; IEA
- Tincr: located in, IDA PMID:34351912; IEA
- Huwe1: is active in, IBA | located in, EXP PMID:17823942; ISS; IEA; ISO
- Washc5 (WASH complex subunit 5): located in, ISO PMID:30061306
- Ctsl: located in, ISS
- Hsf2: located in, IDA PMID:11032181; IEA
- Ripk3: is active in, IBA | located in, IDA PMID:28607035; IDA PMID:32200799; IDA PMID:32296175; IEA
- Pafah1b2: is active in, IBA | located in, IDA PMID:12551946; IEA
- Pla2g4d: located in, IDA PMID:15866882
- Dnmt1: located in, EXP PMID:11290321; EXP PMID:26065575; EXP PMID:9449671; IEA
- Mapk10: is active in, IBA | located in, IDA PMID:17724133; IEA
- Efcab9: is active in, IBA | located in, IDA PMID:31056283; IEA
- Gsdme: located in, IDA (part of auditory hair cell) PMID:28209736
- Adam17: located in, IDA (part of islets of Langerhans) PMID:15739225; IEA; ISO
- Mlx: located in, IDA PMID:12446771; IEA; ISO
- Svil: is active in, IBA | located in, IDA (part of myoblast) PMID:12711699; ISO
- Mapk8ip2 (mitogen-activated protein kinase 8 interacting protein 2): is active in, IBA | located in, IDA PMID:16018997; ISS; IEA; ISO
- Padi6: is active in, IBA | located in, IDA PMID:12654293; EXP PMID:18599511; IDA (part of oogonial cell) PMID:20830304; EXP PMID:21147087; 5 more
- Rps25: located in, NAS PMID:25901680; EXP PMID:36517592; IEA; ISO
- Ptpn13: is active in, IBA | located in, IDA PMID:10526152; IEA; ISO
- Ct55 (cancer/testis antigen 55): located in, IDA PMID:36481789; IEA; ISO
- Nop56: located in, EXP PMID:21683323; IEA
- Btbd1: located in, EXP PMID:15486563; IEA; ISO
- Slc1a1: is active in, IDA PMID:20357106
- Zscan4c: located in, IDA (part of embryonic stem cell) PMID:20336070
- Itpr3: located in, IDA PMID:16014380
- Kiz: located in, IDA (part of male germ cell) PMID:18423593
- App: colocalizes with, ISO | located in, IDA (part of cell of skeletal muscle) PMID:10845772; ISS; IEA; ISO
- Patl1: located in, IEA; ISO PMID:20826699
- Cmtm2a: located in, IDA PMID:14576337
- Spag17: located in, IDA PMID:29690537; IEA
- Hmgb2: located in, EXP PMID:19890330; IDA (part of microglial cell) PMID:25306442; ISS; IEA; 1 more
- Rpl4: located in, IDA PMID:36517592; NAS PMID:36517592; IEA; ISO
- Frmd8: located in, ISO PMID:29897333
- Trim9: is active in, IBA | located in, IDA PMID:11331580; ISS; IEA; ISO
- Daam1: located in, EXP PMID:37189369; IEA
- Frat2 (frequently rearranged in advanced T cell lymphomas 2): is active in, IBA | located in, ISS
- Spink2: located in, IDA (part of spermatid) PMID:21705336
- Cdc6: located in, IDA PMID:14667810; ISS; IEA
- Abraxas2: located in, IDA PMID:22974638; IEA; ISO
- Adam9: located in, IDA (part of islets of Langerhans) PMID:15739225
- Rpl17: located in, IDA PMID:36517592; NAS PMID:36517592; IEA; ISO
- Stard3: located in, ISS PMID:9139840
- Myrf: located in, EXP PMID:23966833; IDA PMID:30249802; IEA; ISO
- Rpl39: located in, IDA PMID:36517592; NAS PMID:36517592; IEA; ISO
- Mos: is active in, IBA | located in, IDA (part of oocyte; existence overlaps meiotic metaphase I; existence overlaps meiotic metaphase II) PMID:12207927; ISS; IEA; ISO
- Dnai1: located in, IDA (part of colon epithelial cell) PMID:28057765; IEA
- Prkaa2: is active in, IBA | located in, IDA PMID:30201684; IEA; ISO
- Ptpn1: is active in, IBA | located in, IDA (part of endocrine pancreas) PMID:21216966
- Ccnb1: is active in, IBA | located in, IDA PMID:17325031; IEA; ISO
- Apex2 (apurinic/apyrimidinic endonuclease 2): located in, EXP PMID:12573260; IEA
- Cdh11: located in, IDA PMID:12139922
- Sirt2: located in, IDA PMID:11056054; IDA PMID:17521387; HDA (part of astrocyte; part of white matter) PMID:17634366; IDA PMID:17681146; 6 more
- Cntd1: located in, EXP PMID:32640224; IEA
- Wdr82: located in, EXP PMID:21123813; IEA
- Krt42: located in, EXP PMID:15102087; IEA
- Gdf9: located in, IDA (part of oocyte) PMID:19480014
- Eri1: is active in, IBA | located in, IDA PMID:18438418; ISS; IEA; ISO
- Cygb: is active in, IDA PMID:34930834; ISO | located in, IDA PMID:14660570; EXP PMID:15663964; IEA; ISO
- Gins4: located in, IDA PMID:16338220; IEA
- Camk2d: is active in, IBA | located in, IDA PMID:15652482; ISO
- Hycc1: located in, ISO PMID:10910037
- Bdnf: located in, IDA PMID:22209827
- Asic3: located in, EXP PMID:15051137; IEA
- Gapdh: located in, IDA (part of heart) PMID:15159393; IDA (part of granulosa cell) PMID:17962088; IDA (part of erythrocyte) PMID:18698006; IDA (part of heart) PMID:19075228; 5 more
- Svep1: located in, ISS; IEA; ISO; ISO PMID:27892606
- Klhl10: is active in, IBA | located in, IDA (part of testis) PMID:15136734; IEA
- Pparg: located in, IDA PMID:20498072; ISS; IEA; ISO
- Khdc3: located in, EXP PMID:37922900; IEA; ISO
- Specc1: located in, IDA (part of 1-cell stage embryo) PMID:34166821; IDA (part of 2-cell stage embryo) PMID:34166821; IDA (part of 4-cell stage embryo) PMID:34166821; IDA (part of 8-cell stage embryo) PMID:34166821
- Trim2: located in, NAS PMID:11432975; EXP PMID:30726215; IEA; ISO
- Zar1 (zygote arrest 1): is active in, IDA PMID:12539046; IDA (part of primary oocyte) PMID:36264786; IBA | located in, IDA (part of 2-cell stage embryo) PMID:20014101; IEA
- Dnali1 (dynein, axonemal, light intermediate polypeptide 1): located in, IDA (part of neuroblast (sensu Vertebrata)) PMID:16496424; IDA PMID:29916806; IEA; ISO
- Nherf4 (NHERF family PDZ scaffold protein 4): located in, IDA PMID:26756164; IEA; ISO
- Krt25: located in, EXP PMID:14996088; IEA
- Nppa: is active in, IBA | located in, IDA PMID:12738802
- Rbm4: located in, IDA PMID:19801630; IEA; ISO
- Usp16 (ubiquitin specific peptidase 16): is active in, ISS; IEA; ISO | located in, IEA
- Cdk5rap3: located in, IMP PMID:30635284; IEA; ISO; ISO PMID:20531390
- Armcx3: located in, EXP PMID:22569362; IEA
- Fcrla: located in, ISS; IEA; ISO; ISO PMID:15815692
- Asz1: located in, IDA PMID:12040005; IEA
- Paupar: is active in, IDA PMID:24488179
- Nr3c1: located in, EXP PMID:20660300; IDA PMID:27686098; IDA PMID:20660300; ISS; 2 more
- Plcd1: is active in, IBA | located in, IDA (part of peptic cell) PMID:23892088; IDA (part of parietal cell) PMID:23892088; IDA (part of hepatocyte) PMID:23892088; IEA; 1 more
- Panx2: located in, IDA PMID:20086016
- Ndrg4: is active in, IBA | located in, IDA (part of Purkinje cell) PMID:17998568; IDA (part of epicardium) PMID:24048452; IEA; ISO
- Stat5a: is active in, IBA | located in, IDA (part of mammary gland) PMID:11254359; IDA PMID:14522949; EXP PMID:16837552; IEA; 1 more
- Dnase2b: located in, IDA PMID:10497274
- Mysm1: located in, EXP PMID:26474655; EXP PMID:30405132; IEA
- Kcnma1: located in, IDA (part of smooth muscle cell; part of myometrium inner circular smooth muscle layer) PMID:12952984
- Atg16l1: located in, IDA PMID:33087875; IEA; ISO
- Smad2: located in, IDA PMID:14691138; IDA PMID:21145499; IDA PMID:24964035; IDA PMID:33548622; 2 more
- Ybx1: located in, IDA PMID:20004191; IDA PMID:20713358; IEA; ISO
- Arvcf: is active in, IBA | located in, IDA PMID:11719554; ISS; IEA; ISO
- Trappc6b: located in, NAS PMID:27066478
- Aebp1: located in, EXP PMID:17202411; EXP PMID:9624159; IEA
- Rps29: located in, NAS PMID:25901680; EXP PMID:36517592; IEA
- Ccna2: is active in, IBA | located in, IDA (part of heart) PMID:15159393; EXP PMID:32973148; ISS; IEA; 2 more
- Il12a: located in, IDA PMID:11737071
- Plat: located in, IDA (part of neural retina) PMID:15978259; IDA (part of retina outer nuclear layer) PMID:15978259; IDA (part of retina outer plexiform layer) PMID:15978259; IEA; 1 more
- Usp45: located in, ISS; IEA; ISO PMID:25538220
- Emp2: is active in, IBA | located in, IDA PMID:16216233; IDA PMID:18400107; EXP PMID:28295343; IEA; 1 more
- Septin7: is active in, IDA PMID:22809625 | located in, IEA; ISO
- Lsm14a: located in, IDA PMID:20014101; ISS; IEA; ISO
- Rpl10: located in, IDA PMID:10234813; IDA PMID:36517592; NAS PMID:36517592; IEA
- Dido1: located in, TAS PMID:10393935; IEA
- Rpl31: located in, IDA PMID:36517592; NAS PMID:36517592; IEA; ISO
- Prdm1: is active in, IDA PMID:16699504; IBA | located in, IDA PMID:32741026; IDA PMID:18845144; ISS; IEA; 1 more
- Nsmf: is active in, IBA | located in, IDA PMID:20025934; IEA; ISO
- Hyls1: located in, ISS; IEA; ISO PMID:15843405
- Dhx58: is active in, IBA | located in, IDA PMID:11735219; IEA
- Adar: is active in, IBA | located in, IDA (part of fibroblast) PMID:14613934; IDA PMID:12954622; ISO; IEA
- Dars1: located in, IDA (part of neuron) PMID:27816769; IEA
- Slc30a9: located in, ISO PMID:11906820
- Aldh3b1: is active in, IBA | located in, IDA PMID:25286108; ISO; IEA
- Sncg: is active in, IBA | located in, IDA PMID:14585981; IDA (part of CNS neuron (sensu Vertebrata); part of substantia nigra) PMID:15147505; IDA (part of dopaminergic neuron; part of substantia nigra) PMID:15147505; IDA (part of motor neuron) PMID:9801372; 3 more
- Crtc1: is active in, IBA | located in, IDA (part of hippocampal neuron) PMID:23223304; IDA PMID:23993098; IEA; ISO
- Wbp11: located in, IDA PMID:14640981; IEA
- Rps2: located in, NAS PMID:25901680; EXP PMID:36517592; IEA; ISO
- Bex4: is active in, IBA | located in, IDA PMID:28295929; IEA; ISO; ISO PMID:15958283
- Rad51d: located in, EXP PMID:19327148; IDA (part of fibroblast) PMID:19327148; IEA
- Nos3: located in, IC (part of endothelial cell; part of aortic valve leaflet; existence overlaps aortic valve morphogenesis) PMID:11732991; IDA (part of oocyte) PMID:11732991; ISO; IEA
- Abhd13: located in, IDA PMID:27307232
- Tlr13: located in, IDA (part of fibroblast) PMID:21131352
- Stat1: is active in, IBA | located in, EXP PMID:11294897; IDA PMID:12634107; IDA PMID:14522949; IDA (part of macrophage) PMID:15661922; 2 more
- Atp6v1a: located in, IDA PMID:23863464; IEA; ISO
- Dgki: located in, IDA PMID:15894621; ISO; IEA
- Mcts1: is active in, ISS; IEA; ISO | located in, ISS; IEA; ISO
- Elp1: located in, EXP PMID:19185337; IDA PMID:23717213; EXP PMID:31827135; ISS; 2 more
- Rprm: is active in, IBA | located in, IDA PMID:10930422; IEA
- Rasgrp4: located in, EXP PMID:11956218; IEA; ISO
- Slc7a12: located in, IDA PMID:11591708; IEA
- Rpl23a: located in, IDA PMID:36517592; NAS PMID:36517592; IEA; ISO
- Tmem79: located in, IDA PMID:24084074
- Klhl40: is active in, IBA | located in, IDA PMID:25940086; IEA
- Ppp4r3b: located in, IDA PMID:20876121; IEA
- Eif4enif1: is active in, IBA | located in, EXP PMID:16343815; IDA (part of cerebral cortex ventricular layer) PMID:25456498; IEA; ISO
- Cimap3 (ciliary microtubule associated protein 3): located in, IDA (part of adipocyte) PMID:20643351; IEA
- Ngdn: located in, EXP PMID:16705177; IEA
- Lrrc41: located in, IDA PMID:22709582; IEA
- Pde4a (phosphodiesterase 4A, cAMP specific): located in, IDA (part of olfactory epithelium) PMID:19305400
- Cdk5: is active in, IBA | located in, IDA PMID:15096606; IDA PMID:3627430; IDA PMID:9191048; ISS; 2 more
- Tsnax: is active in, IBA | located in, IDA PMID:11278549; IDA PMID:12036294
- Erc1: located in, IDA PMID:11929610; IEA; ISO
- Pitx1 (paired-like homeodomain transcription factor 1): located in, IDA PMID:19531352
- Gnat3: is active in, IBA | located in, IDA (part of brush cell of tracheobronchial tree) PMID:21606356; IDA PMID:23010799; IEA
- Gnb1l: located in, IDA PMID:18775783; IEA; ISO
- Il15: located in, IDA (part of decidua) PMID:11737071
- Scyl1: located in, IDA PMID:12783284; IEA

GO term: cytoplasm
The contents of a cell excluding the plasma membrane and nucleus, but including other subcellular structures.
Identifier: GO:0005737
Parent terms: is a cellular anatomical structure; part of intracellular anatomical structure
Child terms with annotated genes: cytoplasmic ubiquitin ligase complex (18); protein phosphatase type 1 complex (22); cytoplasmic exosome (RNase complex) (14); cytoplasmic cyclin-dependent protein kinase holoenzyme complex (2); phagophore assembly site (38); polkadots (2); mitochondrion (1989); vacuole (755); endoplasmic reticulum (2084); endoplasmic reticulum-Golgi intermediate compartment (117); Golgi apparatus (1604); cytosol (4562); eukaryotic translation initiation factor 2 complex (6); eukaryotic translation initiation factor 2B complex (5); eukaryotic translation initiation factor 3 complex (15); eukaryotic translation elongation factor 1 complex (3); nascent polypeptide-associated complex (3); cytoplasmic microtubule (132); neurofilament (13); cell cortex (367); acetolactate synthase complex (1); phosphorylase kinase complex (5); protein farnesyltransferase complex (2); Rab-protein geranylgeranyltransferase complex (4); phenylalanine-tRNA ligase complex (2); sulfate adenylyltransferase complex (ATP) (1); eukaryotic translation initiation factor 4F complex (10); sarcoplasm (101); glutamate-cysteine ligase complex (2); translation release factor complex (3); membrane coat (102); SNARE complex (48); SCAR complex (11); PAN complex (2); cytoplasmic vesicle (2322); N-terminal protein acetyltransferase complex (11); G-protein beta/gamma-subunit complex (2); mitochondrial cloud (1); Atg12-Atg5-Atg16 complex (6); proteasome storage granule (2); methylosome (14); pICln-Sm protein complex (6); SMN-Sm protein complex (17); Scrib-APC-beta-catenin complex (3); keratohyalin granule (4); cytoplasmic ribonucleoprotein granule (275); UFD1-NPL4 complex (2); microbody (158); glycogen granule (8); RAVE complex (3); contractile muscle fiber (268); multi-eIF complex (2); translation initiation ternary complex (1); tricarboxylic acid cycle heteromeric enzyme complex (13); electron transfer flavoprotein complex (3); perinuclear region of cytoplasm (907); signal recognition particle (23); Ski complex (3); germ plasm (26); yolk (1)
